glycoprotein 6-alpha-L-fucosyltransferase activity
Xenopus tropicalis, Gene Ontology annotations

Catalysis of the reaction: N(4)-{N-acetyl-beta-D-glucosaminyl-(1->2)-alpha-D-mannosyl-(1->3)-[N-acetyl-beta-D-glucosaminyl-(1->2)-alpha-D-mannosyl-(1->6)]-beta-D-mannosyl-(1->4)-N-acetyl-beta-D-glucosaminyl-(1->4)-N-acetyl-beta-D-glucosaminyl}-L-asparagine + GDP-L-fucose = N(4)-{N-acetyl-beta-D-glucosaminyl-(1->2)-alpha-D-mannosyl-(1->3)-[N-acetyl-beta-D-glucosaminyl-(1->2)-alpha-D-mannosyl-(1->6)]-beta-D-mannosyl-(1->4)-N-acetyl-beta-D-glucosaminyl-(1->4)-[alpha-L-fucosyl-(1->6)]-N-acetyl-beta-D-glucosaminyl}asparagine + GDP + H+.

Identifier: GO:0008424
Parent terms: is a alpha-(1->6)-fucosyltransferase activity; is a catalytic activity, acting on a glycoprotein
Aspect: molecular function
Evidence codes: IEA electronic annotation; ISS sequence or structural similarity

Genes annotated directly (1):
- fut8 (fucosyltransferase 8 (alpha (1,6) fucosyltransferase)): enables, IEA; ISS
